Organism: Mus musculus
Source: Mouse Genome Informatics, Mammalian Phenotype annotations of single-gene genotypes

Genes whose perturbation gives this phenotype (1):
- Nr2f1 (nuclear receptor subfamily 2, group F, member 1): Nr2f1<tm1Mjts>/Nr2f1<+> PMID:31600777

Phenotype: increased neocortex volume
increase from the average range of neocortex volume compared to normal
Identifier: MP:0020068
Parent terms: is a increased neocortex size
